Gene list: Salivirus NG-J1 3D
Species: Homo sapiens
Database: Enrichr library Virus-Host PPI P-HIPSTer 2020
Set type: human proteins that interact, or are predicted to interact, with a virus or viral protein
Resource: http://phipster.org/

Genes (56):
ACTA1, ACTA2, ACTB, ACTC1, ACTG1, ACTG2, ACTL10, ADRB3, APP, ATM, ATP1B1, BAG2, BAG3, BRCA1, CD8A, CDK2, CTNNB1, CUL1, CUL3, DST, ELAVL1, EP300, ESR1, FGG, FN1,
GRB2, GSK3B, HEXIM1, HSPA4, KISS1R, MAFB, MSN, NPM1, POTEE, POTEF, POTEI, POTEJ, PSMD1, PTK2, RPL13, SDHD, SFN, SHROOM1, SKP1, SPTBN1, STAT3, TP53, TRIB3, UBD, UQCRB,
YWHAB, YWHAE, YWHAG, YWHAH, YWHAQ, YWHAZ
